Compound: ACTINONIN
Species: Homo sapiens
Database: Probes & Drugs

Targets (15):
- ANPEP (alanyl aminopeptidase, membrane): biochemical pActivity 6.58
- LMNA (lamin A/C): biochemical pActivity 4.85
- MMP2 (matrix metallopeptidase 2): biochemical pActivity 5.52
- MEP1B (meprin A subunit beta): cellular pActivity 5.7
- RECQL (RecQ like helicase): biochemical pActivity 9.0
- PDF (peptide deformylase, mitochondrial): biochemical pActivity 7.52
- NPSR1 (neuropeptide S receptor 1): biochemical pActivity 4.5
- MMP1 (matrix metallopeptidase 1): biochemical pActivity 5.96
- PMP22 (peripheral myelin protein 22): biochemical pActivity 4.07
- THRB (thyroid hormone receptor beta): biochemical pActivity 5.65
- PDF1A: biochemical pActivity 7.57
- UTP25 (UTP25 small subunit processome component): biochemical pActivity 8.0
- MME (membrane metalloendopeptidase): biochemical pActivity 5.17
- MMP3 (matrix metallopeptidase 3): biochemical pActivity 5.22
- ECE1 (endothelin converting enzyme 1): biochemical pActivity 5.4
